Osteoblast, Bone marrow
Mus musculus, CellMarker 2.0

Cell Ontology: CL:0000062
Papers: Single cell transcriptomics identifies a unique adipose lineage cell population that regulates bone marrow environment. eLife 2020 (PMID 32286228) | Control of osteocyte dendrite formation by Sp7 and its target gene osteocrin. Nature communications 2021 (PMID 34725346)
Tissue: Bone marrow
Condition: normal

Marker genes (8):
- Col1a1 (collagen, type I, alpha 1): experiment (PMID 32286228)
- Bglap2 (bone gamma-carboxyglutamate protein 2): experiment (PMID 32286228)
- Dmp1 (dentin matrix protein 1): experiment (PMID 32286228)
- Ibsp (integrin binding sialoprotein): experiment (PMID 32286228)
- Sp7 (Sp7 transcription factor 7): experiment (PMID 32286228)
- Bglap (bone gamma carboxyglutamate protein): experiment (PMID 34725346)
- Runx2 (runt related transcription factor 2): experiment (PMID 32286228)
- Alpl (alkaline phosphatase, liver/bone/kidney): experiment (PMID 34725346)
